Transcription factor: CDKN1B (cyclin dependent kinase inhibitor 1B)
Species: Homo sapiens
Database: TransmiR v3, ChIP-seq

Level 1: binding at a predicted promoter (329):
hsa-let-7c, hsa-mir-10392, hsa-mir-10393, hsa-mir-10394, hsa-mir-10395, hsa-mir-10397, hsa-mir-10398, hsa-mir-10399, hsa-mir-10400, hsa-mir-10523, hsa-mir-10526, hsa-mir-10a, hsa-mir-11399, hsa-mir-11401, hsa-mir-1179, hsa-mir-1182, hsa-mir-1184-1, hsa-mir-1184-2, hsa-mir-1184-3, hsa-mir-1205, hsa-mir-1206, hsa-mir-1207, hsa-mir-12114, hsa-mir-12115, hsa-mir-12118,
hsa-mir-12119, hsa-mir-12121, hsa-mir-12122, hsa-mir-12124, hsa-mir-12126, hsa-mir-12127, hsa-mir-12128, hsa-mir-12130, hsa-mir-12133, hsa-mir-12135, hsa-mir-12136, hsa-mir-1225, hsa-mir-1234, hsa-mir-1237, hsa-mir-1252, hsa-mir-125b-1, hsa-mir-125b-2, hsa-mir-1260b, hsa-mir-1267, hsa-mir-1271, hsa-mir-1284, hsa-mir-1285-2, hsa-mir-129-2, hsa-mir-1301, hsa-mir-1302-10,
hsa-mir-1302-2, hsa-mir-1302-3, hsa-mir-1302-5, hsa-mir-1302-9, hsa-mir-1305, hsa-mir-132, hsa-mir-137, hsa-mir-139, hsa-mir-141, hsa-mir-142, hsa-mir-146b, hsa-mir-149, hsa-mir-151b, hsa-mir-1538, hsa-mir-15a, hsa-mir-16-1, hsa-mir-181a-2, hsa-mir-181b-2, hsa-mir-181c, hsa-mir-181d, hsa-mir-1843, hsa-mir-190a, hsa-mir-1910, hsa-mir-1913, hsa-mir-192,
hsa-mir-194-2, hsa-mir-195, hsa-mir-197, hsa-mir-200a, hsa-mir-200b, hsa-mir-200c, hsa-mir-2052, hsa-mir-21, hsa-mir-212, hsa-mir-219a-1, hsa-mir-23a, hsa-mir-23b, hsa-mir-24-1, hsa-mir-24-2, hsa-mir-2467, hsa-mir-2682, hsa-mir-26a-1, hsa-mir-26b, hsa-mir-27a, hsa-mir-27b, hsa-mir-3124, hsa-mir-3134, hsa-mir-3143, hsa-mir-3158-2, hsa-mir-3159,
hsa-mir-3166, hsa-mir-3178, hsa-mir-3180-1, hsa-mir-3180-2, hsa-mir-3180-3, hsa-mir-3180-4, hsa-mir-3180-5, hsa-mir-3183, hsa-mir-3184, hsa-mir-3185, hsa-mir-3188, hsa-mir-3190, hsa-mir-3196, hsa-mir-3197, hsa-mir-3199-1, hsa-mir-3200, hsa-mir-3202-1, hsa-mir-320e, hsa-mir-326, hsa-mir-330, hsa-mir-335, hsa-mir-339, hsa-mir-33b, hsa-mir-342, hsa-mir-34a,
hsa-mir-3609, hsa-mir-3613, hsa-mir-3619, hsa-mir-3649, hsa-mir-3650, hsa-mir-3661, hsa-mir-3663, hsa-mir-3664, hsa-mir-3678, hsa-mir-3680-2, hsa-mir-3688-2, hsa-mir-3714, hsa-mir-371b, hsa-mir-378h, hsa-mir-3908, hsa-mir-3913-1, hsa-mir-3913-2, hsa-mir-3919, hsa-mir-3921, hsa-mir-3925, hsa-mir-3927, hsa-mir-3928, hsa-mir-3934, hsa-mir-4253, hsa-mir-4256,
hsa-mir-4260, hsa-mir-4267, hsa-mir-4284, hsa-mir-429, hsa-mir-4290, hsa-mir-4293, hsa-mir-4294, hsa-mir-4298, hsa-mir-4304, hsa-mir-4310, hsa-mir-4322, hsa-mir-4420, hsa-mir-4425, hsa-mir-4440, hsa-mir-4441, hsa-mir-4442, hsa-mir-4446, hsa-mir-4464, hsa-mir-4478, hsa-mir-4486, hsa-mir-4492, hsa-mir-4501, hsa-mir-4508, hsa-mir-4513, hsa-mir-4514,
hsa-mir-4519, hsa-mir-4520-2, hsa-mir-4521, hsa-mir-4522, hsa-mir-4530, hsa-mir-4531, hsa-mir-4632, hsa-mir-4638, hsa-mir-4640, hsa-mir-4645, hsa-mir-4648, hsa-mir-4660, hsa-mir-4667, hsa-mir-4669, hsa-mir-4671, hsa-mir-4672, hsa-mir-4674, hsa-mir-4678, hsa-mir-4683, hsa-mir-4691, hsa-mir-4710, hsa-mir-4712, hsa-mir-4716, hsa-mir-4724, hsa-mir-4726,
hsa-mir-4733, hsa-mir-4734, hsa-mir-4736, hsa-mir-4737, hsa-mir-4739, hsa-mir-4746, hsa-mir-4754, hsa-mir-4757, hsa-mir-4758, hsa-mir-4785, hsa-mir-4793, hsa-mir-4794, hsa-mir-4796, hsa-mir-4802, hsa-mir-483, hsa-mir-486-1, hsa-mir-497, hsa-mir-5002, hsa-mir-5004, hsa-mir-5087, hsa-mir-5188, hsa-mir-5191, hsa-mir-5192, hsa-mir-5194, hsa-mir-548ak,
hsa-mir-548d-2, hsa-mir-548f-3, hsa-mir-548n, hsa-mir-548q, hsa-mir-548s, hsa-mir-548v, hsa-mir-563, hsa-mir-568, hsa-mir-5680, hsa-mir-5684, hsa-mir-5689, hsa-mir-5692c-2, hsa-mir-5693, hsa-mir-5696, hsa-mir-5700, hsa-mir-5703, hsa-mir-5704, hsa-mir-5708, hsa-mir-5787, hsa-mir-592, hsa-mir-604, hsa-mir-6068, hsa-mir-6073, hsa-mir-6077, hsa-mir-6080,
hsa-mir-6081, hsa-mir-6083, hsa-mir-6090, hsa-mir-6129, hsa-mir-6131, hsa-mir-617, hsa-mir-618, hsa-mir-629, hsa-mir-639, hsa-mir-6504, hsa-mir-651, hsa-mir-6510, hsa-mir-6511a-2, hsa-mir-6529, hsa-mir-661, hsa-mir-670, hsa-mir-6716, hsa-mir-6717, hsa-mir-6730, hsa-mir-6731, hsa-mir-6732, hsa-mir-6737, hsa-mir-6740, hsa-mir-6745, hsa-mir-6746,
hsa-mir-6770-2, hsa-mir-6773, hsa-mir-6775, hsa-mir-6777, hsa-mir-6782, hsa-mir-6784, hsa-mir-6787, hsa-mir-6796, hsa-mir-6810, hsa-mir-6813, hsa-mir-6814, hsa-mir-6834, hsa-mir-6842, hsa-mir-6845, hsa-mir-6859-2, hsa-mir-6860, hsa-mir-6871, hsa-mir-6881, hsa-mir-6887, hsa-mir-7-2, hsa-mir-7-3, hsa-mir-7112, hsa-mir-7113, hsa-mir-7152, hsa-mir-7153,
hsa-mir-7155, hsa-mir-718, hsa-mir-759, hsa-mir-7845, hsa-mir-7846, hsa-mir-7847, hsa-mir-7850, hsa-mir-7854, hsa-mir-7855, hsa-mir-7973-2, hsa-mir-7978, hsa-mir-8063, hsa-mir-8065, hsa-mir-8075, hsa-mir-8076, hsa-mir-8078, hsa-mir-8079, hsa-mir-8085, hsa-mir-8485, hsa-mir-9-2, hsa-mir-9-3, hsa-mir-938, hsa-mir-9718, hsa-mir-9851, hsa-mir-9898,
hsa-mir-9899, hsa-mir-9903, hsa-mir-9986, hsa-mir-99a

Level 2: binding at a promoter supported by high-throughput data (678):
hsa-let-7a-1, hsa-let-7a-2, hsa-let-7a-3, hsa-let-7b, hsa-let-7d, hsa-let-7e, hsa-let-7f-1, hsa-let-7f-2, hsa-let-7g, hsa-let-7i, hsa-mir-100, hsa-mir-101-1, hsa-mir-101-2, hsa-mir-103a-1, hsa-mir-103a-2, hsa-mir-106b, hsa-mir-107, hsa-mir-1178, hsa-mir-1180, hsa-mir-1181, hsa-mir-1183, hsa-mir-1199, hsa-mir-1204, hsa-mir-1226, hsa-mir-1227,
hsa-mir-1228, hsa-mir-1231, hsa-mir-1233-1, hsa-mir-1233-2, hsa-mir-1236, hsa-mir-1238, hsa-mir-1243, hsa-mir-1244-1, hsa-mir-1248, hsa-mir-1254-1, hsa-mir-1255a, hsa-mir-1255b-2, hsa-mir-1256, hsa-mir-1258, hsa-mir-125a, hsa-mir-1262, hsa-mir-1266, hsa-mir-1268b, hsa-mir-1273c, hsa-mir-1273d, hsa-mir-1273f, hsa-mir-1273g, hsa-mir-1276, hsa-mir-1277, hsa-mir-1278,
hsa-mir-128-1, hsa-mir-1281, hsa-mir-1285-1, hsa-mir-1287, hsa-mir-1288, hsa-mir-1289-1, hsa-mir-1290, hsa-mir-1291, hsa-mir-1292, hsa-mir-1293, hsa-mir-1294, hsa-mir-1296, hsa-mir-1302-11, hsa-mir-1302-4, hsa-mir-1303, hsa-mir-1304, hsa-mir-1306, hsa-mir-1307, hsa-mir-130b, hsa-mir-1322, hsa-mir-1343, hsa-mir-138-1, hsa-mir-140, hsa-mir-146a, hsa-mir-147b,
hsa-mir-148a, hsa-mir-148b, hsa-mir-151a, hsa-mir-1537, hsa-mir-1539, hsa-mir-15b, hsa-mir-16-2, hsa-mir-182, hsa-mir-1825, hsa-mir-183, hsa-mir-186, hsa-mir-1908, hsa-mir-1909, hsa-mir-191, hsa-mir-1914, hsa-mir-1915, hsa-mir-193a, hsa-mir-196b, hsa-mir-198, hsa-mir-210, hsa-mir-2110, hsa-mir-2116, hsa-mir-218-1, hsa-mir-22, hsa-mir-2276,
hsa-mir-2277, hsa-mir-2278, hsa-mir-2355, hsa-mir-25, hsa-mir-26a-2, hsa-mir-28, hsa-mir-2861, hsa-mir-2909, hsa-mir-29b-2, hsa-mir-29c, hsa-mir-301a, hsa-mir-301b, hsa-mir-3064, hsa-mir-30a, hsa-mir-30b, hsa-mir-30c-1, hsa-mir-30c-2, hsa-mir-30d, hsa-mir-30e, hsa-mir-3115, hsa-mir-3120, hsa-mir-3121, hsa-mir-3122, hsa-mir-3125, hsa-mir-3126,
hsa-mir-3127, hsa-mir-3128, hsa-mir-3130-2, hsa-mir-3133, hsa-mir-3135a, hsa-mir-3136, hsa-mir-3137, hsa-mir-3138, hsa-mir-3139, hsa-mir-3140, hsa-mir-3142, hsa-mir-3146, hsa-mir-3150a, hsa-mir-3153, hsa-mir-3155a, hsa-mir-3157, hsa-mir-3158-1, hsa-mir-3160-1, hsa-mir-3162, hsa-mir-3163, hsa-mir-3164, hsa-mir-3165, hsa-mir-3173, hsa-mir-3176, hsa-mir-3177,
hsa-mir-3179-1, hsa-mir-3179-4, hsa-mir-3181, hsa-mir-3192, hsa-mir-3193, hsa-mir-3194, hsa-mir-3198-2, hsa-mir-3199-2, hsa-mir-32, hsa-mir-320a, hsa-mir-320b-2, hsa-mir-324, hsa-mir-33a, hsa-mir-340, hsa-mir-345, hsa-mir-3605, hsa-mir-3607, hsa-mir-3610, hsa-mir-3611, hsa-mir-3614, hsa-mir-3615, hsa-mir-3618, hsa-mir-3620, hsa-mir-3651, hsa-mir-3652,
hsa-mir-3653, hsa-mir-3654, hsa-mir-3655, hsa-mir-3656, hsa-mir-3657, hsa-mir-3658, hsa-mir-3659, hsa-mir-365b, hsa-mir-3662, hsa-mir-3671, hsa-mir-3677, hsa-mir-3679, hsa-mir-3680-1, hsa-mir-3684, hsa-mir-3691, hsa-mir-3692, hsa-mir-378d-2, hsa-mir-378g, hsa-mir-378j, hsa-mir-3909, hsa-mir-3912, hsa-mir-3916, hsa-mir-3917, hsa-mir-3920, hsa-mir-3922,
hsa-mir-3936, hsa-mir-3938, hsa-mir-3939, hsa-mir-3940, hsa-mir-3941, hsa-mir-3942, hsa-mir-3944, hsa-mir-3960, hsa-mir-3973, hsa-mir-423, hsa-mir-424, hsa-mir-425, hsa-mir-4258, hsa-mir-4263, hsa-mir-4274, hsa-mir-4292, hsa-mir-4295, hsa-mir-4296, hsa-mir-4306, hsa-mir-4308, hsa-mir-4312, hsa-mir-4315-1, hsa-mir-4315-2, hsa-mir-4323, hsa-mir-4326,
hsa-mir-4422, hsa-mir-4423, hsa-mir-4424, hsa-mir-4427, hsa-mir-4434, hsa-mir-4435-1, hsa-mir-4435-2, hsa-mir-4438, hsa-mir-4444-1, hsa-mir-4447, hsa-mir-4448, hsa-mir-4449, hsa-mir-4451, hsa-mir-4452, hsa-mir-4453, hsa-mir-4458, hsa-mir-4459, hsa-mir-4461, hsa-mir-4467, hsa-mir-4469, hsa-mir-4470, hsa-mir-4473, hsa-mir-4474, hsa-mir-4479, hsa-mir-4482,
hsa-mir-4485, hsa-mir-4489, hsa-mir-4496, hsa-mir-4498, hsa-mir-4499, hsa-mir-449a, hsa-mir-449b, hsa-mir-449c, hsa-mir-4500, hsa-mir-4503, hsa-mir-4504, hsa-mir-4506, hsa-mir-450a-1, hsa-mir-450a-2, hsa-mir-450b, hsa-mir-4511, hsa-mir-4512, hsa-mir-4515, hsa-mir-4517, hsa-mir-4523, hsa-mir-4533, hsa-mir-4534, hsa-mir-454, hsa-mir-455, hsa-mir-4633,
hsa-mir-4639, hsa-mir-4641, hsa-mir-4642, hsa-mir-4644, hsa-mir-4646, hsa-mir-4647, hsa-mir-4651, hsa-mir-4653, hsa-mir-4654, hsa-mir-4655, hsa-mir-4657, hsa-mir-4658, hsa-mir-4663, hsa-mir-4668, hsa-mir-4673, hsa-mir-4676, hsa-mir-4677, hsa-mir-4680, hsa-mir-4681, hsa-mir-4685, hsa-mir-4687, hsa-mir-4688, hsa-mir-4690, hsa-mir-4695, hsa-mir-4698,
hsa-mir-4699, hsa-mir-4700, hsa-mir-4706, hsa-mir-4707, hsa-mir-4709, hsa-mir-4720, hsa-mir-4721, hsa-mir-4722, hsa-mir-4723, hsa-mir-4725, hsa-mir-4727, hsa-mir-4728, hsa-mir-4729, hsa-mir-4730, hsa-mir-4731, hsa-mir-4738, hsa-mir-4741, hsa-mir-4742, hsa-mir-4743, hsa-mir-4744, hsa-mir-4745, hsa-mir-4748, hsa-mir-4749, hsa-mir-4750, hsa-mir-4751,
hsa-mir-4753, hsa-mir-4755, hsa-mir-4761, hsa-mir-4762, hsa-mir-4763, hsa-mir-4765, hsa-mir-4766, hsa-mir-4768, hsa-mir-4769, hsa-mir-4771-2, hsa-mir-4774, hsa-mir-4775, hsa-mir-4777, hsa-mir-4779, hsa-mir-4781, hsa-mir-4782, hsa-mir-4784, hsa-mir-4786, hsa-mir-4795, hsa-mir-4797, hsa-mir-4798, hsa-mir-4799, hsa-mir-4800, hsa-mir-4803, hsa-mir-4804,
hsa-mir-484, hsa-mir-491, hsa-mir-4999, hsa-mir-499a, hsa-mir-5000, hsa-mir-5001, hsa-mir-5006, hsa-mir-5009, hsa-mir-5010, hsa-mir-503, hsa-mir-5047, hsa-mir-5088, hsa-mir-5089, hsa-mir-5090, hsa-mir-5091, hsa-mir-5094, hsa-mir-5095, hsa-mir-5187, hsa-mir-542, hsa-mir-544b, hsa-mir-548a-3, hsa-mir-548ac, hsa-mir-548ag-2, hsa-mir-548al, hsa-mir-548am,
hsa-mir-548an, hsa-mir-548ar, hsa-mir-548as, hsa-mir-548at, hsa-mir-548aw, hsa-mir-548bb, hsa-mir-548c, hsa-mir-548d-1, hsa-mir-548e, hsa-mir-548k, hsa-mir-548l, hsa-mir-548o-2, hsa-mir-548p, hsa-mir-548t, hsa-mir-548u, hsa-mir-548y, hsa-mir-550a-1, hsa-mir-550a-2, hsa-mir-550a-3, hsa-mir-551b, hsa-mir-553, hsa-mir-554, hsa-mir-555, hsa-mir-556, hsa-mir-558,
hsa-mir-5581, hsa-mir-5582, hsa-mir-5584, hsa-mir-5585, hsa-mir-5586, hsa-mir-5587, hsa-mir-5588, hsa-mir-559, hsa-mir-561, hsa-mir-562, hsa-mir-564, hsa-mir-567, hsa-mir-5682, hsa-mir-5687, hsa-mir-569, hsa-mir-5690, hsa-mir-5695, hsa-mir-5697, hsa-mir-5706, hsa-mir-571, hsa-mir-575, hsa-mir-576, hsa-mir-578, hsa-mir-579, hsa-mir-580,
hsa-mir-581, hsa-mir-582, hsa-mir-583, hsa-mir-584, hsa-mir-586, hsa-mir-588, hsa-mir-589, hsa-mir-590, hsa-mir-591, hsa-mir-593, hsa-mir-597, hsa-mir-598, hsa-mir-600, hsa-mir-601, hsa-mir-603, hsa-mir-605, hsa-mir-607, hsa-mir-6070, hsa-mir-6079, hsa-mir-608, hsa-mir-6084, hsa-mir-609, hsa-mir-611, hsa-mir-612, hsa-mir-6124,
hsa-mir-6125, hsa-mir-613, hsa-mir-6132, hsa-mir-6133, hsa-mir-614, hsa-mir-616, hsa-mir-619, hsa-mir-620, hsa-mir-621, hsa-mir-623, hsa-mir-624, hsa-mir-625, hsa-mir-626, hsa-mir-627, hsa-mir-628, hsa-mir-630, hsa-mir-632, hsa-mir-634, hsa-mir-635, hsa-mir-636, hsa-mir-638, hsa-mir-640, hsa-mir-641, hsa-mir-643, hsa-mir-644a,
hsa-mir-646, hsa-mir-647, hsa-mir-648, hsa-mir-6501, hsa-mir-6502, hsa-mir-6505, hsa-mir-6506, hsa-mir-6508, hsa-mir-6509, hsa-mir-6511a-1, hsa-mir-6511b-1, hsa-mir-6511b-2, hsa-mir-6512, hsa-mir-6513, hsa-mir-6514, hsa-mir-6515, hsa-mir-6516, hsa-mir-658, hsa-mir-659, hsa-mir-664a, hsa-mir-664b, hsa-mir-671, hsa-mir-6719, hsa-mir-6721, hsa-mir-6728,
hsa-mir-6729, hsa-mir-6733, hsa-mir-6734, hsa-mir-6735, hsa-mir-6736, hsa-mir-6738, hsa-mir-6739, hsa-mir-6741, hsa-mir-6742, hsa-mir-6743, hsa-mir-6747, hsa-mir-6748, hsa-mir-6749, hsa-mir-6750, hsa-mir-6751, hsa-mir-6752, hsa-mir-6753, hsa-mir-6754, hsa-mir-6755, hsa-mir-6758, hsa-mir-6759, hsa-mir-6761, hsa-mir-6762, hsa-mir-6764, hsa-mir-6766,
hsa-mir-6767, hsa-mir-6768, hsa-mir-6769a, hsa-mir-6770-1, hsa-mir-6770-3, hsa-mir-6771, hsa-mir-6772, hsa-mir-6776, hsa-mir-6778, hsa-mir-6779, hsa-mir-6780a, hsa-mir-6780b, hsa-mir-6781, hsa-mir-6783, hsa-mir-6785, hsa-mir-6786, hsa-mir-6789, hsa-mir-6790, hsa-mir-6791, hsa-mir-6793, hsa-mir-6797, hsa-mir-6798, hsa-mir-6799, hsa-mir-6800, hsa-mir-6801,
hsa-mir-6802, hsa-mir-6803, hsa-mir-6804, hsa-mir-6805, hsa-mir-6806, hsa-mir-6807, hsa-mir-6811, hsa-mir-6812, hsa-mir-6816, hsa-mir-6817, hsa-mir-6818, hsa-mir-6819, hsa-mir-6820, hsa-mir-6822, hsa-mir-6823, hsa-mir-6824, hsa-mir-6825, hsa-mir-6826, hsa-mir-6827, hsa-mir-6829, hsa-mir-6830, hsa-mir-6831, hsa-mir-6832, hsa-mir-6833, hsa-mir-6835,
hsa-mir-6837, hsa-mir-6838, hsa-mir-6839, hsa-mir-6840, hsa-mir-6843, hsa-mir-6844, hsa-mir-6846, hsa-mir-6847, hsa-mir-6848, hsa-mir-6849, hsa-mir-6850, hsa-mir-6851, hsa-mir-6852, hsa-mir-6853, hsa-mir-6854, hsa-mir-6855, hsa-mir-6856, hsa-mir-6857, hsa-mir-6859-1, hsa-mir-6859-3, hsa-mir-6861, hsa-mir-6862-1, hsa-mir-6862-2, hsa-mir-6864, hsa-mir-6865,
hsa-mir-6866, hsa-mir-6868, hsa-mir-6869, hsa-mir-6870, hsa-mir-6872, hsa-mir-6873, hsa-mir-6874, hsa-mir-6875, hsa-mir-6877, hsa-mir-6878, hsa-mir-6879, hsa-mir-6882, hsa-mir-6883, hsa-mir-6884, hsa-mir-6885, hsa-mir-6886, hsa-mir-6888, hsa-mir-6889, hsa-mir-6890, hsa-mir-6891, hsa-mir-6892, hsa-mir-6893, hsa-mir-6894, hsa-mir-6895, hsa-mir-7-1,
hsa-mir-7106, hsa-mir-7107, hsa-mir-7109, hsa-mir-711, hsa-mir-7110, hsa-mir-7111, hsa-mir-7150, hsa-mir-7161, hsa-mir-744, hsa-mir-760, hsa-mir-761, hsa-mir-762, hsa-mir-765, hsa-mir-766, hsa-mir-769, hsa-mir-7703, hsa-mir-7704, hsa-mir-7705, hsa-mir-7706, hsa-mir-7844, hsa-mir-7851, hsa-mir-7853, hsa-mir-7856, hsa-mir-7974, hsa-mir-7976,
hsa-mir-8057, hsa-mir-8064, hsa-mir-8066, hsa-mir-8072, hsa-mir-8073, hsa-mir-8077, hsa-mir-8082, hsa-mir-8086, hsa-mir-874, hsa-mir-877, hsa-mir-922, hsa-mir-92b, hsa-mir-93, hsa-mir-933, hsa-mir-937, hsa-mir-939, hsa-mir-940, hsa-mir-941-1, hsa-mir-941-2, hsa-mir-941-3, hsa-mir-941-4, hsa-mir-941-5, hsa-mir-942, hsa-mir-943, hsa-mir-95,
hsa-mir-96, hsa-mir-98, hsa-mir-99b
